Organism: Mus musculus
Source: miEAA, miRWalk GO mature

microRNAs (15):
- mmu-mir-10a
- mmu-miR-10a-5p
- mmu-miR-133a-3p
- mmu-miR-140-5p
- mmu-miR-17-5p
- mmu-miR-1a-3p
- mmu-miR-206-3p
- mmu-miR-223-3p
- mmu-miR-29b-3p
- mmu-miR-301b-3p
- mmu-miR-324-3p
- mmu-miR-340-5p
- mmu-miR-362-5p
- mmu-miR-758-3p
- mmu-miR-9-5p

microRNA set: GO0070933 histone h4 deacetylation
